# primary biliary cholangitis

Organism: Xenopus tropicalis
Source: Alliance of Genome Resources disease annotations
Evidence codes: IEA electronic annotation

A liver cirrhosis characterized by chronic and slow progressive destruction of intrahepatic bile ducts.

Associated genes (94):
- dnase1l2 (deoxyribonuclease I-like 2): marker via orthology, IEA based on DNASE1 (Hsa)
- ctla4 (cytotoxic T-lymphocyte associated protein 4): implicated via orthology, IEA based on CTLA4 (Hsa)
- alpl (alkaline phosphatase, liver/bone/kidney): implicated via orthology, IEA based on PHO8 (Sce)
- nos3 (nitric oxide synthase 3): marker via orthology, IEA based on Nos3 (Rno)
- krt18 (keratin 18, type I, gene 1): marker via orthology, IEA based on KRT18 (Hsa)
- hamp (hepcidin 1): marker via orthology, IEA based on HAMP (Hsa), Hamp (Rno)
- rhoa.2 (ras homolog gene family, member A, gene 2): marker via orthology, IEA based on Rhoa (Rno)
- LOC100498375 (mucin-2): marker via orthology, IEA based on MUC2 (Hsa)
- LOC100497756 (mucin-2): marker via orthology, IEA based on MUC2 (Hsa)
- tnf (tumor necrosis factor): marker via orthology, IEA based on TNF (Hsa)
- aqp4 (aquaporin 4): marker via orthology, IEA based on Aqp4 (Rno)
- slco1a2 (solute carrier organic anion transporter family member 1A2): marker via orthology, IEA based on Slco1a1 (Rno)
- il6 (interleukin 6): marker via orthology, IEA based on IL6 (Hsa)
- LOC100498223 (mucin-2): marker via orthology, IEA based on MUC2 (Hsa)
- ace2 (angiotensin converting enzyme 2): marker via orthology, IEA based on Ace2 (Rno)
- LOC105946938 (interleukin-1 beta-like): marker via orthology, IEA based on IL1B (Hsa)
- mmp9.2 (matrix metallopeptidase 9 gene 2): marker via orthology, IEA based on Mmp9 (Rno)
- vdr (vitamin D receptor): implicated via orthology, IEA based on VDR (Hsa)
- dag1 (dystroglycan 1): marker via orthology, IEA based on Dag1 (Rno)
- stat4 (signal transducer and activator of transcription 4): implicated via orthology, IEA based on STAT4 (Hsa)
- map3k14 (mitogen-activated protein kinase kinase kinase 14): implicated via orthology, IEA based on Map3k14 (Mmu)
- msn (moesin): implicated via orthology, IEA based on Msn (Rno)
- ace (angiotensin I converting enzyme): marker via orthology, IEA based on Ace (Rno)
- rhoc (ras homolog family member C): marker via orthology, IEA based on Rhoa (Rno)
- pde5a (phosphodiesterase 5A): implicated via orthology, IEA based on Pde5a (Rno)
- slco1c1 (solute carrier organic anion transporter family member 1C1): marker via orthology, IEA based on Slco1c1 (Rno)
- LOC100492329 (mucin-2): marker via orthology, IEA based on MUC2 (Hsa)
- il1b (interleukin 1 beta): marker via orthology, IEA based on IL1B (Hsa)
- cxcl8b.2 (C-X-C motif chemokine ligand 8b gene 2): marker via orthology, IEA based on CXCL8 (Hsa)
- nos2 (nitric oxide synthase 2): marker via orthology, IEA based on Nos2 (Rno)
- tlr9 (toll like receptor 9): marker via orthology, IEA based on TLR9 (Hsa)
- ppargc1a (PPARG coactivator 1 alpha): marker via orthology, IEA based on Ppargc1a (Rno)
- LOC100491547 (matrix metalloproteinase-18): marker via orthology, IEA based on Mmp3 (Rno)
- hmox1 (heme oxygenase 1): marker via orthology, IEA based on Hmox1 (Rno)
- abca1 (ATP binding cassette subfamily A member 1): marker via orthology, IEA based on ABCA1 (Hsa)
- jak2 (Janus kinase 2 (a protein tyrosine kinase)): implicated via orthology, IEA based on Jak2 (Rno)
- lbr (lamin B receptor): implicated via orthology, IEA based on LBR (Hsa)
- abcc2 (ATP binding cassette subfamily C member 2): marker via orthology, IEA based on Abcc2 (Rno)
- vegfa (vascular endothelial growth factor A): marker via orthology, IEA based on VEGFA (Hsa), Vegfa (Rno)
- fas (Fas cell surface death receptor): marker via orthology, IEA based on FAS (Hsa)
- LOC100490280 (mucin-2): marker via orthology, IEA based on MUC2 (Hsa)
- alpi (alkaline phosphatase, intestinal, gene 1): implicated via orthology, IEA based on PHO8 (Sce)
- nr1h4 (nuclear receptor subfamily 1 group H member 4): marker via orthology, IEA based on NR1H4 (Hsa)
- nup62 (nucleoporin 62kDa): implicated via orthology, IEA based on NUP62 (Hsa)
- muc2 (mucin 2, oligomeric mucus/gel-forming): marker via orthology, IEA based on MUC2 (Hsa)
- ccl5 (chemokine (C-C motif) ligand 5): marker via orthology, IEA based on CCL5 (Hsa)
- hhip (hedgehog interacting protein): marker via orthology, IEA based on Hhip (Rno)
- entpd2 (ectonucleoside triphosphate diphosphohydrolase 2): marker via orthology, IEA based on ENTPD2 (Hsa)
- LOC100485356 (mucin-2): marker via orthology, IEA based on MUC2 (Hsa)
- cd68 (CD68 molecule): marker via orthology, IEA based on CD68 (Hsa)
- il10 (interleukin 10): marker via orthology, IEA based on IL10 (Hsa)
- tm7sf2 (transmembrane 7 superfamily member 2): implicated via orthology, IEA based on LBR (Hsa)
- cxcl2 (C-X-C motif chemokine ligand 2): marker via orthology, IEA based on CXCL8 (Hsa)
- ren (renin): marker via orthology, IEA based on Ren (Rno)
- lepr (leptin receptor): marker via orthology, IEA based on LEPR (Hsa)
- cdkn1a (cyclin-dependent kinase inhibitor 1A): marker via orthology, IEA based on CDKN1A (Hsa)
- utp4 (UTP4 small subunit processome component): implicated via orthology, IEA based on UTP4 (Hsa)
- vegfb (vascular endothelial growth factor B): marker via orthology, IEA based on VEGFA (Hsa), Vegfa (Rno)
- rela (RELA proto-oncogene, NF-kB subunit): marker via orthology, IEA based on RELA (Hsa)
- ifng (interferon gamma): marker via orthology, IEA based on IFNG (Hsa)
- zc3h12a (zinc finger CCCH-type containing 12A): implicated via orthology, IEA based on Zc3h12a (Mmu)
- sod2 (superoxide dismutase 2): marker via orthology, IEA based on SOD2 (Hsa)
- ccn2 (cellular communication network factor 2): marker via orthology, IEA based on Ccn2 (Rno)
- col1a1 (collagen, type I, alpha 1): marker via orthology, IEA based on Col1a1 (Rno)
- rock2 (Rho-associated, coiled-coil containing protein kinase 2): marker via orthology, IEA based on Rock2 (Rno)
- LOC100494903 (intercellular adhesion molecule 5): marker via orthology, IEA based on ICAM1 (Hsa)
- LOC100494743 (intercellular adhesion molecule 5): marker via orthology, IEA based on ICAM1 (Hsa)
- rps6kb1 (ribosomal protein S6 kinase B1): marker via orthology, IEA based on Rps6kb1 (Rno)
- mmp2 (matrix metallopeptidase 2): marker via orthology, IEA based on Mmp2 (Rno)
- mas1l (MAS1 proto-oncogene like, G protein-coupled receptor): marker via orthology, IEA based on Mas1 (Rno)
- ca1 (carbonic anhydrase I): implicated via orthology, IEA based on CA1 (Hsa)
- LOC100494747 (mucin-2): marker via orthology, IEA based on MUC2 (Hsa)
- cd14 (CD14 molecule): marker via orthology, IEA based on CD14 (Hsa)
- gch1 (GTP cyclohydrolase 1): marker via orthology, IEA based on Gch1 (Rno)
- cpeb4 (cytoplasmic polyadenylation element binding protein 4): marker via orthology, IEA based on CPEB4 (Hsa)
- LOC100485405 (mucin-2): marker via orthology, IEA based on MUC2 (Hsa)
- il12rb1 (interleukin 12 receptor subunit beta 1): marker via orthology, IEA based on IL12RB1 (Hsa), Il12rb1 (Rno)
- cpeb1 (cytoplasmic polyadenylation element binding protein 1): marker via orthology, IEA based on Cpeb1 (Rno)
- mas1 (MAS1 proto-oncogene, G protein-coupled receptor): marker via orthology, IEA based on Mas1 (Rno)
- foxp3 (forkhead box P3): marker via orthology, IEA based on FOXP3 (Hsa)
- cxcl8a (C-X-C motif chemokine ligand 8a gene 1): marker via orthology, IEA based on CXCL8 (Hsa)
- il10ra (interleukin 10 receptor subunit alpha): marker via orthology, IEA based on Il10ra (Rno)
- mmp13l (matrix metallopeptidase 13 (collagenase 3) like): marker via orthology, IEA based on Mmp13 (Rno)
- cxcl8a.2 (C-X-C motif chemokine ligand 8a gene 2): marker via orthology, IEA based on CXCL8 (Hsa)
- nr3c1 (nuclear receptor subfamily 3 group C member 1): marker via orthology, IEA based on NR3C1 (Hsa)
- lep (leptin): marker via orthology, IEA based on LEP (Hsa)
- mhc2-daa (major histocompatibility complex, class II, DA alpha): implicated via orthology, IEA based on HLA-DQA1 (Hsa)
- LOC100485197 (mucin-2): marker via orthology, IEA based on MUC2 (Hsa)
- LOC100487834 (aquaporin-4): marker via orthology, IEA based on Aqp4 (Rno)
- agt (angiotensinogen): marker via orthology, IEA based on Agt (Rno)
- LOC100489735 (matrix metalloproteinase-18): marker via orthology, IEA based on Mmp3 (Rno)
- LOC100491214 (matrix metalloproteinase-18): marker via orthology, IEA based on Mmp3 (Rno)
- ca2 (carbonic anhydrase 2): implicated via orthology, IEA based on CA2 (Hsa)
- alpi.2 (alkaline phosphatase, intestinal, gene 2): implicated via orthology, IEA based on PHO8 (Sce)

Identifier: DOID:12236
Synonyms: biliary cirrhosis; biliary liver cirrhosis; cholestatic cirrhosis; chronic nonsuppurative destructive cholangitis; obstructive liver cirrhosis; PBC
Parent terms: is a autoimmune disease of gastrointestinal tract; is a intrahepatic cholestasis; is a liver cirrhosis; is a primary immunodeficiency disease
